MP:0011339 abnormal glomerular mesangium morphology
Mus musculus, Enrichr library MGI Mammalian Phenotype 2017

Set type: genes associated with a phenotype

Genes (11):
- Fras1 (Fraser extracellular matrix complex subunit 1)
- Jak1 (Janus kinase 1)
- Foxc2 (forkhead box C2)
- Arhgdia (Rho GDP dissociation inhibitor alpha)
- Grk6 (G protein-coupled receptor kinase 6)
- Was (Wiskott-Aldrich syndrome)
- Nfe2l2 (nuclear factor, erythroid derived 2, like 2)
- Asb4 (ankyrin repeat and SOCS box-containing 4)
- Rrm2b (ribonucleotide reductase M2 B (TP53 inducible))
- Ank1 (ankyrin 1, erythroid)
- Clu (clusterin)
